Disease: Squamous cell carcinoma of buccal mucosa
Species: Homo sapiens
Database: DisGeNET, all sources
UMLS: C0280299
Class: Neoplastic Process

Score below 0.1, mostly text-mined (9):
CASP3, CDH1, CDKN2A, DSG3, HSPD1, TP53, RECK, GBP6, H3P10
